ELP4
Homo sapiens, Harmonizome dataset NURSA Protein-Protein Interactions

elongator acetyltransferase complex subunit 4. This gene encodes a component of the six subunit elongator complex, a histone acetyltransferase complex that associates directly with RNA polymerase II during transcriptional elongation. The human gene can partially complement sensitivity phenotypes of yeast ELP4 deletion mutants. This gene has also been associated with Rolandic epilepsy. Alternative splicing results in multiple transcript variants. [provided by RefSeq, Dec 2013] (NCBI Entrez Gene Database, 26610)

Link: http://www.ncbi.nlm.nih.gov/gene/26610
Set type: interacting protein
Association: protein-protein associations by co-occurrence of proteins in complexes recovered using IP-MS
Measurement: protein complex by immuno-precipitation followed by mass spectrometry

Genes (1):
ELP6
